negative regulation of transcription of nucleolar large rRNA by RNA polymerase I
Bos taurus, Gene Ontology annotations

Any process that stops, prevents or reduces the frequency, rate or extent of transcription of nuclear large rRNA transcript mediated by RNA polymerase I.

Identifier: GO:1901837
Synonyms: down regulation of transcription of nuclear large rRNA transcript from RNA polymerase I promoter; down regulation of transcription of nuclear rRNA large Pol I transcript; down-regulation of transcription of nuclear large rRNA transcript from RNA polymerase I promoter; down-regulation of transcription of nuclear rRNA large Pol I transcript; downregulation of transcription of nuclear large rRNA transcript from RNA polymerase I promoter; downregulation of transcription of nuclear rRNA large Pol I transcript
Parent terms: is a negative regulation of transcription by RNA polymerase I; is a regulation of transcription of nucleolar large rRNA by RNA polymerase I
Regulates: negatively regulates nucleolar large rRNA transcription by RNA polymerase I
Aspect: biological process
Evidence codes: IEA electronic annotation

Genes annotated directly (3):
- CREBBP (CREB binding protein): involved in, IEA
- MACROH2A1 (macroH2A.1 histone): involved in, IEA
- NOP53 (NOP53 ribosome biogenesis factor): involved in, IEA
